Organism: Caenorhabditis elegans
Source: WormEnrichr library InterPro Domains 2019
Set type: genes whose proteins contain a domain or belong to a family

Genes (16):
- csk-1 (Serine-threonine/tyrosine-protein kinase catalytic domain-containing protein;Tyrosine-protein kinase csk-1)
- plc-3 (1-phosphatidylinositol 4,5-bisphosphate phosphodiesterase gamma plc-3)
- sta-2 (Signal transducer and activator of transcription b)
- vav-1 (Protein vav;Protein vav-1)
- src-1 (Tyrosine protein-kinase src-1)
- soem-1 (Protein soem-1)
- sta-1 (Signal transducer and activator of transcription 1)
- abl-1 (F-actin binding domain-containing protein;Tyrosine-protein kinase;Tyrosine-protein kinase abl-1)
- spe-8 (Spermatocyte protein spe-8)
- shc-1 (SHC-transforming protein homolog 1)
- ced-2 (Cell death abnormality protein 2;SH3 domain-containing protein)
- sem-5 (Sex muscle abnormal protein 5)
- ptp-2 (Tyrosine-protein phosphatase non-receptor type ptp-2)
- src-2 (Tyrosine protein-kinase src-2)
- frk-1 (Fer-related kinase 1)
- emb-5 (Suppressor of Ty 6 homolog)

Gene list: SH2 domain
